Organism: Homo sapiens
Source: Probes & Drugs

Targets (10):
- NPC1 (NPC intracellular cholesterol transporter 1): biochemical pActivity 5.85
- PHKA2 (phosphorylase kinase regulatory subunit alpha 2): biochemical pActivity 4.6
- SMN1 (survival of motor neuron 1, telomeric): biochemical pActivity 4.9
- TP53 (tumor protein p53): biochemical pActivity 4.95
- NFKB1 (nuclear factor kappa B subunit 1): biochemical pActivity 5.78
- RAB9A (RAB9A, member RAS oncogene family): biochemical pActivity 6.05
- RORC (RAR related orphan receptor C): biochemical pActivity 4.95
- TSHR (thyroid stimulating hormone receptor): biochemical pActivity 4.8
- RELA (RELA proto-oncogene, NF-kB subunit): biochemical pActivity 5.78
- NFKB2 (nuclear factor kappa B subunit 2): biochemical pActivity 5.78

Compound: PD095982
